Gene list: Tonsil-L2-NBC Main
Species: Homo sapiens
Database: Enrichr library Azimuth 2023
Set type: marker genes of a cell type
Resource: https://azimuth.hubmapconsortium.org/

Genes (9):
C1orf162, CHI3L2, CTSS, PLEKHO1, TXNIP, BEND5, RCSD1, FCRL1, S1PR1
